Organism: Mus musculus
Source: miEAA, GO Annotations indirect mature

microRNAs (4):
mmu-miR-19b-3p, mmu-miR-29b-1-5p, mmu-miR-301b-3p, mmu-miR-340-5p

microRNA set: smooth muscle contractile fiber (GO:0030485)
